positive regulation of endothelial cell-matrix adhesion
Bos taurus, Gene Ontology annotations

Any process that activates or increases the frequency, rate or extent of endothelial cell-matrix adhesion.

Identifier: GO:1904906
Synonyms: up regulation of endothelial cell-matrix adhesion; up-regulation of endothelial cell-matrix adhesion; upregulation of endothelial cell-matrix adhesion
Parent terms: is a positive regulation of cell-matrix adhesion; is a regulation of endothelial cell-matrix adhesion
Regulates: positively regulates endothelial cell-matrix adhesion
Aspect: biological process
Evidence codes: IEA electronic annotation; ISS sequence or structural similarity

Genes annotated directly (3):
- PLPP3 (phospholipid phosphatase 3): involved in, IEA
- RIN2 (Ras and Rab interactor 2): involved in, IEA
- FUT1 (fucosyltransferase 1): involved in, ISS
